Organism: Homo sapiens
Source: DisGeNET, all sources
Class: Neoplastic Process

Score below 0.1, mostly text-mined (44):
MGMT, IDH1, CCK, SOX2, AIF1, AKT1, BRAF, TSPO, CCKBR, CD70, CDK4, CTNNB1, CYP3A4, DCK, ESR1, GFAP, GJA1, H3-3A, H3-3B, IDH2, IL2, MDM2, GNE, PDGFRA, PIK3CA,
PIK3CB, PIK3CD, PIK3CG, PLAU, PTEN, CCL2, ADAM17, TFPI, TP53, TTC4, VEGFA, TNFRSF6B, PROM1, AIFM1, PPIG, LHFPL6, TNFRSF12A, STOML3, FREM2

Disease: Childhood Gliosarcoma
UMLS: C3899658
